# Malnutrition

Organism: Homo sapiens
Source: Harmonizome dataset DisGeNET Gene-Disease Associations
Set type: disease
Association: gene-disease associations curated from genetic association studies
Measurement: genetic association by data aggregation from genome-wide association and other genetic association studies

Genes (405):
BCL2L11 SMC3 AMY1A GATA2 HMOX1 IGFALS NUP62 UBE2A PIGR PURA IGSF1 GCG COX4I2 AMACR MPO SOCS3 GP6 GALT MYO5B IL1B FLAD1 APOE PYY TFDP3 HPSE2
PLG HSPA4 MCF2L2 MAOA G6PC1 GNA12 CDH1 ERCC2 ACSBG1 CNTNAP2 ADAMTS13 ACLY IRF6 NDUFA2 SDHB CSAD PTX3 PLD2 GAMT PGR CD59 PUM3 PCK2 ZMYM2 ACTG1
MAOB ACAD8 C2 SLC5A1 SELP CYP2C9 TTLL5 AMY1B DOT1L LEPROTL1 ANGPT2 FADS1 ADIPOQ COX10 CRP SERPINC1 TLR4 DCTN4 IGFBP3 BMP4 LCN2 DAB2 PTPRZ1 GSTK1 IGF1
USO1 SMG9 CDA IGF2 NXF1 CA2 STAT6 MMP1 SORD GADD45GIP1 SLC14A2 POMC SCARA3 F11 TYMP SLC6A19 SOD1 TAP1 MITF RAPGEF5 AGRP POLG APLN CD151 WASHC1
PPARA DGAT1 PTBP1 TRH GHRL ABCA4 IL6 RRN3 TTR DLX4 ABCA3 PER2 GHSR HSD3B1 DKC1 ELK3 RTEL1 ERCC6 BANF1 MOB1B MCL1 FGF21 PIK3CB SLC39A8 PECAM1
DRD2 ISCA2 TET1 CLN3 SOX13 NDUFS7 CBS LEP LGALS3 TGFBI SERPING1 FCGR3B CNR1 PC MLH1 CYP2E1 APOC2 ACTG2 DLG1 ABCB4 SOST CYP7B1 SLC7A7 NKX2-1 PSME3
SUMO4 TNFRSF13B MCM2 PRL SLC2A1 SQSTM1 GATM TRPC3 ARHGEF28 DDB2 PAH MIA TWIST1 HBB MSTN PROC ASPG VCAM1 HPGDS AVP LIG1 RAPH1 GCH1 ACTBL2 LOC102723407
SECISBP2 MMP9 GHR HLA-C B2M SMUG1 ALB POTEM HIF1A CBLIF H2AX ICAM1 GAD2 CFTR HCRT SMPD1 CRH SGCG TH APOB SERPINA1 LEPR NPY DMD CYBB
IFNG FCGR3A PIN1 SERPINE2 IGF1R HAMP PAEP CEL COL7A1 VWF BST2 EPHB1 FADS2 GLB1 BRCA1 DPYD HTT TAP2 NUCLEOLIN QARS1 ABITRAM IL10 TOPORS SMS MECP2
TBK1 DGUOK HTR6 MUC1 SGCA AHSG HJV TSPAN33 PIK3CD FLNB BCHE CNOT1 EFL1 MBD2 RECQL5 NARS1 FHL5 TPI1 CEP19 OTC FOLH1 CX3CR1 EPO CSF3R CCL2
COX8A IL22 GRK5 ALDOB LDHA KL BLVRB FBL SLCO2A1 NOX4 EIF4EBP1 SIRT1 CD55 BRCA2 ACOT7 TNFRSF1A SERPINA3 NDUFS4 LIPA PRPS1 IL21 ADO PCSK1N ACE HNF4A
SPHK1 CALCR KHDRBS1 MTHFR ACAT1 CHRNE TST SPX CAT ROS1 OGA SLCO6A1 PIK3CA CCK TGFB1 GTF2H1 PELI3 MTR TRIM63 TFRC LPA EPRS1 TCF21 SI TP63
ZFP36 BTK CFH BDNF DYSF HMGB1 PTBP2 MARS2 SERPIND1 ARTN GRN FH EGFR TSC2 ANGPTL3 IL2 TNF MAP3K3 PTH APLNR PROS1 AMY1C CP LEPROT RECQL
SLC6A4 SARDH RIPK2 FGF23 DECR1 CFP SLC2A4 SPNS1 DNMT3B NUCB2 MGP GPT SLC37A4 GH1 SLC16A2 NR3C1 F10 SEC14L2 NR1H2 ABCA1 LRIG2 EDNRB ZBTB24 FAS KRAS
PEX1 IRS1 MTOR CORO7 ABCB6 DEK KNG1 REG1B SAR1B PEX10 CASP1 TIMP1 SDS CDKN2A ERCC4 SLC6A3 CYP7A1 TLR2 VDR SMIM20 LOC102724560 SLC6A8 IL18 FLT3LG AGT
PON1 SAA1 ARHGAP29 MOB1A CALR NLRP3 RFXAP RETN BEST1 DTNBP1 GPX3 RGS2 REN LCT FOXD3 LIG4 SMARCA1 ALDH2 CETN2 CD14 SLC6A2 PIK3CG FSIP1 UTS2R AKR1A1
BCKDK INSRR FABP4 MSX1 NECTIN1

Link: https://www.disgenet.org/browser/0/1/0/C0162429
